negative regulation of DNA endoreduplication
Arabidopsis thaliana, Gene Ontology annotations

Any process that stops, prevents, or reduces the frequency, rate or extent of DNA endoreduplication.

Identifier: GO:0032876
Synonyms: down regulation of DNA endoreduplication; down-regulation of DNA endoreduplication; downregulation of DNA endoreduplication; negative regulation of DNA endoreplication; negative regulation of DNA re-duplication
Parent terms: is a negative regulation of cell cycle process; is a regulation of DNA endoreduplication; is a negative regulation of DNA-templated DNA replication
Regulates: negatively regulates DNA endoreduplication
Aspect: biological process
Evidence codes: IGI genetic interaction; IMP mutant phenotype

Genes annotated directly (7):
- SMT2 (sterol methyltransferase 2): acts upstream of or within, IMP PMID:15737981
- ERMO2 (Sec23/Sec24 protein transport family protein): acts upstream of or within, IMP PMID:25315606
- GTL1 (GT-2-like 1): acts upstream of or within, IMP PMID:19717615
- HPY2 (RING/U-box superfamily protein): acts upstream of or within, IMP PMID:19666737
- DEL1 (DP-E2F-like 1): acts upstream of or within, IGI with CCS52A2 PMID:18787127
- MEE22 (maternal effect embryo arrest 22): acts upstream of or within, IMP PMID:18980659
- APC10 (anaphase promoting complex 10): acts upstream of or within, IMP PMID:21711400
